RRAGA (Homo sapiens): relations recorded in MSigDB transcription factor motif sets

RRAGA has its expression controlled by GATA1; MECOM; PAX6; POU1F1; RFX1.